Organism: Homo sapiens
Source: Harmonizome dataset HuGE Navigator Gene-Phenotype Associations
Set type: phenotype
Association: gene-phenotype associations by automated GWAS curation
Measurement: genetic association by text-mining

Genes (31):
- ADH1B (alcohol dehydrogenase 1B (class I), beta polypeptide)
- ADRA2A (adrenoceptor alpha 2A)
- APOE (apolipoprotein E)
- CHRNA3 (cholinergic receptor nicotinic alpha 3 subunit)
- CHRNA5 (cholinergic receptor nicotinic alpha 5 subunit)
- CHRNB4 (cholinergic receptor nicotinic beta 4 subunit)
- COMT (catechol-O-methyltransferase)
- CYP1A1 (cytochrome P450 family 1 subfamily A member 1)
- CYP2C19 (cytochrome P450 family 2 subfamily C member 19)
- CYP2D6 (cytochrome P450 family 2 subfamily D member 6 (gene/pseudogene))
- DBH (dopamine beta-hydroxylase)
- DRD2 (dopamine receptor D2)
- DRD4 (dopamine receptor D4)
- DRD5 (dopamine receptor D5)
- ESR1 (estrogen receptor 1)
- FGF9 (fibroblast growth factor 9)
- GSTM1 (glutathione S-transferase mu 1)
- GSTT1 (glutathione S-transferase theta 1)
- HTR2A (5-hydroxytryptamine receptor 2A)
- LGALS8 (galectin 8)
- MAOA (monoamine oxidase A)
- NOS3 (nitric oxide synthase 3)
- NR3C1 (nuclear receptor subfamily 3 group C member 1)
- NR3C2 (nuclear receptor subfamily 3 group C member 2)
- OPRM1 (opioid receptor mu 1)
- OXT (oxytocin/neurophysin I prepropeptide)
- OXTR (oxytocin receptor)
- PCSK5 (proprotein convertase subtilisin/kexin type 5)
- PON1 (paraoxonase 1)
- SLC6A3 (solute carrier family 6 member 3)
- SLC6A4 (solute carrier family 6 member 4)

Set: Child Behavior Disorders
